Organism: Homo sapiens
Source: Enrichr library Rare Diseases AutoRIF Gene Lists
Set type: genes associated with a disease
Resource: https://amp.pharm.mssm.edu/geneshot/

Genes (40):
- ABO (ABO, alpha 1-3-N-acetylgalactosaminyltransferase and alpha 1-3-galactosyltransferase)
- ADA (adenosine deaminase)
- APP (amyloid beta precursor protein)
- CD34 (CD34 molecule)
- CD44 (CD44 molecule (IN blood group))
- CDA (cytidine deaminase)
- CGA (glycoprotein hormones, alpha polypeptide)
- CR1 (complement C3b/C4b receptor 1 (Knops blood group))
- DDC (dopa decarboxylase)
- EPO (erythropoietin)
- F2 (coagulation factor II, thrombin)
- G6PD (glucose-6-phosphate dehydrogenase)
- GATA1 (GATA binding protein 1)
- GBA1 (glucosylceramidase beta 1)
- GCA (grancalcin)
- GDF15 (growth differentiation factor 15)
- GPI (glucose-6-phosphate isomerase)
- HAMP (hepcidin antimicrobial peptide)
- HBB (hemoglobin subunit beta)
- HFE (homeostatic iron regulator)
- HLA-A (major histocompatibility complex, class I, A)
- KIT (KIT proto-oncogene, receptor tyrosine kinase)
- MAG (myelin associated glycoprotein)
- MAK (male germ cell associated kinase)
- MGMT (O-6-methylguanine-DNA methyltransferase)
- MTHFR (methylenetetrahydrofolate reductase)
- NTRK1 (neurotrophic receptor tyrosine kinase 1)
- OSCAR (osteoclast associated Ig-like receptor)
- PIEZO1 (piezo type mechanosensitive ion channel component 1 (Er blood group))
- PKLR (pyruvate kinase L/R)
- POLI (DNA polymerase iota)
- SCD (stearoyl-CoA desaturase)
- SLC11A2 (solute carrier family 11 member 2)
- SLC4A1 (solute carrier family 4 member 1 (Diego blood group))
- SPTB (spectrin beta, erythrocytic)
- TG (thyroglobulin)
- TLE5 (TLE family member 5, transcriptional modulator)
- TYR (tyrosinase)
- UGT1A1 (UDP glucuronosyltransferase family 1 member A1)
- UGT1A6 (UDP glucuronosyltransferase family 1 member A6)

Set: Pyruvate kinase deficiency
